STAT6 (Homo sapiens): relations recorded in curated interaction databases

STAT6 interacts with AACS (BioGRID) [PMID 26344197]; ACTB (BioGRID) [PMID 35831314]; AHCYL1 (BioGRID) [PMID 22939629]; ANKZF1 (IntAct/BioGRID) [PMID 20211142]; ANXA2 (BioGRID) [PMID 20121258]; APEX1 (BioGRID) [PMID 28986522]; API5 (BioGRID) [PMID 22863883]; CEBPB (HPRD) [PMID 9712049, 12234934]; CEBPE (BioGRID) [PMID 15588942]; CEBPZ (IntAct/BioGRID) [PMID 20211142]; CREBBP (BioGRID/HPRD) [PMID 11574547, 15695802, 31554795]; DAZAP2 (IntAct/BioGRID) [PMID 20211142]; DHX9 (BioGRID) [PMID 35831314]; DSTN (BioGRID) [PMID 22939629]; E2F8 (BioGRID) [PMID 35831314]; EEF1A1 (BioGRID) [PMID 21988832, 26344197]; EHD1 (BioGRID) [PMID 22863883]; EP300 (IntAct/BioGRID/HPRD) [PMID 10373589, 10454341, 15145939, 17237818, 23461825]; ETS1 (HPRD) [PMID 15199062]; FBXO7 (BioGRID) [PMID 27503909]; FCER2 (BioGRID) [PMID 21081493]; FKRP (BioGRID) [PMID 33961781]; GART (BioGRID) [PMID 26344197]; GFUS (BioGRID) [PMID 26344197]; H3C13 (HPRD) [PMID 11509556].
STAT6 interacts with H3C14 (HPRD) [PMID 11509556]; H3C15 (HPRD) [PMID 11509556]; IFNAR1 (BioGRID) [PMID 10490982]; IFNG (BioGRID) [PMID 9651359]; IGBP1 (BioGRID) [PMID 22939629]; IGHE (BioGRID) [PMID 21106524]; IL4R (BIND/IntAct/BioGRID/HPRD) [PMID 8816495, 9392697, 9651359, 10358772, 11313257, 15661890 and 1 more]; INPPL1 (BioGRID) [PMID 33961781]; IRF4 (BioGRID/HPRD) [PMID 10601358, 11342629]; JAK1 (BioGRID/HPRD) [PMID 9651359, 10856136]; JAK3 (BioGRID) [PMID 12207328]; JUN (BioGRID) [PMID 21357535]; KDM3A (BioGRID) [PMID 26344197]; KIF22 (IntAct/BioGRID) [PMID 26496610]; LITAF (BioGRID) [PMID 15793005]; MAVS (IntAct) [PMID 22000020]; NCOA1 (BioGRID/HPRD) [PMID 11574547, 12138096, 14757047, 14993689, 15695802, 18267973 and 1 more]; NCOA2 (BioGRID) [PMID 14757047]; NCOA3 (BioGRID) [PMID 10373589, 15145939]; NFKB1 (BioGRID/HPRD) [PMID 9317131, 9584180]; NMI (BIND/IntAct/HPRD) [PMID 9989503, 20211142]; NUBP2 (BioGRID) [PMID 22939629]; PARP14 (IntAct/DIP/BioGRID) [PMID 16537510]; PDE12 (BioGRID) [PMID 22863883]; PGGT1B (BioGRID) [PMID 22863883].
STAT6 interacts with PKNOX1 (IntAct) [PMID 35914814]; PLEC (IntAct/BioGRID) [PMID 30021884]; POLK (IntAct/BioGRID) [PMID 26496610]; PPARG (BioGRID) [PMID 21093321]; PPM1G (BioGRID) [PMID 22939629]; PPP2R2C (BioGRID) [PMID 21106524]; PRKCZ (HPRD) [PMID 15526032]; PSAT1 (BioGRID) [PMID 22939629]; PTPN2 (BioGRID) [PMID 17210636]; PTPN6 (HPRD) [PMID 12791978]; RAD23B (BioGRID) [PMID 22939629]; RCN3 (BioGRID) [PMID 21988832]; RELA (HPRD) [PMID 9584180]; RIGI (BioGRID) [PMID 32513696]; RLIM (IntAct/BioGRID) [PMID 20211142]; SEC24A (BioGRID) [PMID 22939629]; SFPQ (BioGRID) [PMID 21106524]; SH3BGRL (BioGRID) [PMID 22939629]; SND1 (BioGRID/HPRD) [PMID 12234934, 15695802, 20225206]; SRC (HPRD) [PMID 15695802]; SRXN1 (BioGRID) [PMID 22939629]; STAT2 (BioGRID/HPRD) [PMID 10490982]; STAT3 (IntAct/BioGRID) [PMID 20211142]; STING1 (IntAct) [PMID 22000020]; TBK1 (IntAct) [PMID 22000020].
STAT6 interacts with TFAP2C (IntAct) [PMID 24835590]; TP53 (BioGRID) [PMID 20121258]; TRAF6 (BioGRID) [PMID 33017719, 36346305]; TRIM24 (IntAct/BioGRID) [PMID 20211142]; TRIM28 (BioGRID) [PMID 18037959]; USP8 (BioGRID) [PMID 22863883]; VKORC1 (BioGRID) [PMID 21103663]; WWP1 (IntAct/BioGRID) [PMID 20211142]; ZBTB2 (IntAct/BioGRID) [PMID 20211142]; ZNF407 (IntAct/BioGRID) [PMID 20211142]; ZNF92 (IntAct/BioGRID) [PMID 20211142]; ZNRD2 (BioGRID) [PMID 22939629].
STAT6 is in a complex with DHX9 (CORUM) [PMID 16914450]; SND1 (CORUM) [PMID 16914450]; STAT2 (IntAct) [PMID 12039028, 14681455, 24058793].